# Abdominal Situs Ambiguus MP:0011250

Organism: Mus musculus
Source: Enrichr library MGI Mammalian Phenotype Level 4 2024
Set type: genes associated with a phenotype
Resource: http://www.informatics.jax.org/

Genes (13):
Odad2, Ccdc39, Drc1, Dnah5, Daw1, Dnah11, Dnaaf3, Foxh1, Rpgrip1l, Ift27, Invs, Dnai1, Dnaaf4
